resistance to chemicals: increased (miconazole)
Nakaseomyces glabratus CBS 138, Candida Genome Database phenotype annotations

Parent terms: is a resistance to chemicals: increased

Genes whose perturbation gives this phenotype (1):
- ERG6 (sterol 24-C-methyltransferase): null, haploid, classical genetics PMID:36047961
